14977634-Figure8b
Homo sapiens, Enrichr library GeneSigDB

Study: PMID:14977634
Set type: gene signatures transcribed from tables of published papers
Resource: https://pubmed.ncbi.nlm.nih.gov/22110038/

Genes (32):
ITGAM, PDGFB, ACTC1, PDGFA, SMAD2, COL9A1, CD47, TGFB1, SMAD7, IL7, COL3A1, IGF1R, FN1, MAPK3, PCOLCE, NEXN_RAT, LAMC1, TGFA, IL6, PDGFRB, FGFR1, LTBP2, IL18, ITGA1, SMAD9,
ACTN4, IL15, TGFB2, MAPK6, TGFBR1, SMAD1, ACVR2A
